Organism: Homo sapiens
Source: Harmonizome dataset GAD Gene-Disease Associations
Set type: disease
Association: gene-disease associations curated from genetic association studies
Measurement: genetic association by data aggregation from genome-wide association and other genetic association studies

Genes (1):
- ESR1 (estrogen receptor 1)

Gene set: cryptorchidism;
Cryptorchidism (derived from the Greek κρυπτός, kryptos, meaning hidden and ὄρχις, orchis, meaning testicle) is the absence of one or both testes from the scrotum. It is the most common birth defect regarding male genitalia. In unique cases, cryptorchidism can develop later in life, often as late as young adulthood. About 3% of full-term and 30% of premature infant boys are born with at least one undescended testis. However, about 80% of cryptorchid testes descend by the first year of life (the majority within three months), making the true incidence of cryptorchidism around 1% overall. Cryptorchidism is distinct from monorchism the condition of having only one testicle. (Experimental Factor Ontology, EFO_0004562)
